Organism: Saccharomyces cerevisiae S288C
Source: Gene Ontology annotations
Aspect: cellular component
Evidence codes: IDA direct assay

Genes annotated directly (1):
- FIN1 (Fin1p): located in, IDA PMID:11929974

GO term: intermediate filament
A cytoskeletal structure that forms a distinct elongated structure, characteristically 10 nm in diameter, that occurs in the cytoplasm of eukaryotic cells. Intermediate filaments form a fibrous system, composed of chemically heterogeneous subunits and involved in mechanically integrating the various components of the cytoplasmic space. Intermediate filaments may be divided into five chemically distinct classes: Type I, acidic keratins; Type II, basic keratins; Type III, including desmin, vimentin and others; Type IV, neurofilaments and related filaments; and Type V, lamins.
Identifier: GO:0005882
Parent terms: is a polymeric cytoskeletal fiber; part of intermediate filament cytoskeleton
